Organism: Homo sapiens
Source: GenCC gene-disease validity submissions

Genes (1):
- ATXN1 (ataxin 1): moderate (autosomal dominant, Ambry Genetics); strong (autosomal dominant, Labcorp Genetics (formerly Invitae)) PMID:8198139 PMID:8358429; supportive (autosomal dominant, Orphanet)

Disease: spinocerebellar ataxia type 1
Identifier: MONDO:0008119
